Merkel cell carcinoma
Homo sapiens, Enrichr library Rare Diseases AutoRIF Gene Lists

Set type: genes associated with a disease
Resource: https://amp.pharm.mssm.edu/geneshot/

Genes (105):
POU5F1, PHLDA1, NCAM1, CKAP4, CASP3, FBXW7, NODAL, HRAS, SLN, TTF1, TP53, CD274, HP, FOXP3, PDGFRA, AHR, ALB, SYP, CEACAM5, NKX2-1, PTS, MKI67, CD4, CCK, CD163,
ATM, BMI1, FLI1, CD34, SHH, BAP1, PTEN, KY, BCL2, KIT, MAL, FHIT, AKT1, MUC1, LTA, TG, VIP, PTCH1, EPCAM, EZH2, GLI2, TERT, CD99, PIK3CA, INSM1,
MTOR, MYC, CD33, BCR, MARCO, PDCD1, GLI1, CDKN1A, PRC1, IHH, PIK3CB, KRT20, POMC, NOTCH1, MDM2, PGP, CXCR4, CD68, ATOH1, PCNA, TNF, EWSR1, EGFR, CGA, ERBB2,
SMO, BAX, ALK, PAX5, BRAF, CD5, PML, MCC, OAT, KRAS, ASCL1, CDKN2A, STS, ERG, CIC, CD44, CHGA, RB1, CD200, SOX10, BIRC5, EMD, KRT7, GAN, CTNNB1,
TP63, BAD, TCF3, C3, SERPINB3
